# protein insertion into mitochondrial outer membrane

Organism: Homo sapiens
Source: Gene Ontology annotations
Aspect: biological process
Evidence codes: IBA biological aspect of ancestor; IDA direct assay; NAS non-traceable author statement

The process comprising the insertion of proteins from outside the organelle into the mitochondrial outer membrane, mediated by large outer membrane translocase complexes.

Genes annotated directly (13):
- MTCH2 (mitochondrial carrier 2): involved in, IDA PMID:36264797
- TOMM70 (translocase of outer mitochondrial membrane 70): involved in, NAS PMID:18331822
- MTX3 (metaxin 3): involved in, IBA
- TOMM6 (translocase of outer mitochondrial membrane 6): involved in, NAS PMID:18331822
- TOMM22 (translocase of outer mitochondrial membrane 22): involved in, NAS PMID:18331822
- MTCH1 (mitochondrial carrier 1): involved in, IDA PMID:36264797
- TOMM40 (translocase of outer mitochondrial membrane 40): involved in, NAS PMID:18331822
- MTX2 (metaxin 2): involved in, NAS PMID:31387448; IBA
- MTX1 (metaxin 1): involved in, NAS PMID:31387448; IBA
- TOMM5 (translocase of outer mitochondrial membrane 5): involved in, NAS PMID:18331822
- TOMM20 (translocase of outer mitochondrial membrane 20): involved in, NAS PMID:18331822
- SAMM50 (SAMM50 sorting and assembly machinery component): involved in, NAS PMID:31387448; IBA
- TOMM7 (translocase of outer mitochondrial membrane 7): involved in, NAS PMID:18331822

Complexes and other annotated entities (2):
- TOM40 mitochondrial outer membrane translocase complex: involved in, NAS PMID:18331822
- SAM mitochondrial sorting and assembly machinery complex: involved in, NAS PMID:31387448

Identifier: GO:0045040
Synonyms: mitochondrial outer membrane protein import; protein import into mitochondrial outer membrane; protein transport into mitochondrial outer membrane
Parent terms: is a outer mitochondrial membrane organization; is a protein insertion into mitochondrial membrane
Child terms with annotated genes: alpha helical protein insertion into mitochondrial outer membrane (3)
